Left 3mm cylindrical power 5119 raw
Homo sapiens, Enrichr library UK Biobank GWAS v1

Set type: genes mapped to variants associated with a trait
Resource: https://www.ukbiobank.ac.uk/tag/gwas/

Genes (25):
BRINP3 IFT54 CRTAC1 PRL RGS22 RALYL GNB3 FSTL5 CNTNAP2 SLC35F3 ZDHHC9 SLC30A10 LRRN1 GPD2 SCGB1A1 NPLOC4 MMP3 CEP112 CDKN3 FMNL2 HERC2 ASIC2 COL6A2 GPR149 KAT6A
